# telencephalon (part 2 of 2)

Organism: Homo sapiens
Source: Harmonizome dataset TISSUES Text-mining Tissue Protein Expression Evidence Scores
Set type: tissue
Association: protein-tissue associations from automated text-mining of biomedical literature
Measurement: association by text-mining

An enlarged anterior or upper part of the brain; especially: the expanded anterior portion of the brain that in higher mammals overlies the rest of the brain, consists of cerebral hemispheres and connecting structures, and is considered to be the seat of conscious mental processes. (BRENDA Tissue and Enzyme Source Ontology, BTO_0000239)

Genes, continued:
SRRT, PRKD1, PDE3A, APOC1, GPR155, BHLHE40, SYT6, PIK3C2A, HES6, BAD, ERC1, SNX2, SOS1, KIRREL3, DPP4, PDE1C, GSS, ADGRA1, ENPP2, TRPA1, PPP1R17, CYTH1, STK11, ATP2A3, IFT25,
SLC16A1, ATG12, SYT15, GH1, UTRN, TP53INP1, LCK, CCNB1, THBS1, DCTN2, YKT6, CENPV, RHOD, LRP2, RAPH1, NRDC, MPST, RAB3B, BDH2, TGIF2, AFG3L2, PFAS, EPHX2, PRRC1, OAT,
HES1, XPR1, GAK, LSS, CPNE4, NFATC3, CFH, RFX1, SLC1A7, CDO1, LDHB, CLCA1, SLC19A3, B4GALNT2, PGAM1, TRIM2, PHF6, PTPRB, MMP24, CAPNS1, HSPBAP1, FOXO3, VPREB1, MTNR1A, LTF,
ANKRD2, SCN9A, RAB17, ZKSCAN7, DGKI, TGFB3, CELSR1, AGTR1, GFRAL, B2M, COQ9, PLXDC2, AATF, PLXNA2, CAMKK1, SERPINA13P, CYP26B1, NR1I2, RBPMS, PPP2R2B, MTX2, DVL3, GSTM3, NFIC, ADD2,
CABP5, EIF4G1, BHLHE41, PTPRG, PACSIN2, TLL1, VCAM1, TRPM5, NICOL1, ACSL4, ABCB6, PIN1, NOVA1, PPP1R9A, MAPK12, SLC30A4, POLR2A, PLSCR3, CIRBP, MGAT5, PDHX, ZFYVE1, BEAN1, SLC38A5, GLO1,
HRK, ID3, BRWD1, CHRDL2, ARSH, CCL4, NDUFAB1, RGS16, GREM2, CNIH4, TIMP2, MYH10, ICAM3, ALDH1L1, LYPLA1, DOCK11, SDHA, CPT1C, NCALD, FABP5, GABPB1, THRB, IGFBP2, SIGMAR1, KCNB1,
EBF2, YY1, CDK1, RLBP1, KCNT1, TMEFF1, RALA, GRIK3, PDIA3, FZD10, SLC16A3, CREB3L1, ADAP1, SNRPN, CBL, SRGAP1, CC2D1B, CTNNB1, SERPINA4, CLEC2B, SULT4A1, E2F1, LCN1, BRD2, KCNJ14,
SERPINB3, SRRM1, LGI4, IFITM1, NPFFR1, RGS12, SPTB, ZDHHC13, GRK3, AOC3, MPP3, NME1, PITPNM2, CCNG1, ADAM11, TSPOAP1, CHKA, CAP1, SCAMP5, ARVCF, STS, BRI3, ALOX12, BLOC1S5, CLCA2,
SREBF2, ERBB2, SORBS3, ATG4C, GAS7, APC, VCL, PARP2, LEF1, PNPLA2, TRIM9, P2RX3, HSPB3, LRRC37A2, DNAJC13, DCAKD, GAS6, HNRNPH1, KCNAB3, FKBP1B, RNASEH1, TENM4, CNGA3, TUBGCP5, CHRNB4,
CA10, IGFBP5, GAS1, HTR1E, NRG2, FADS1, MVP, CD47, NPHS1, ADAT3, SOX6, ASIC3, SHMT1, FOXJ1, VANGL2, PLCD1, GPR63, IDUA, ZNF585A, ZNF585B, NEU4, CHRNA6, AP5Z1, CYTL1, GRAP2,
COLQ, DNER, TRAPPC6A, CHRNA3, RIN1, GPR61, SCN2B, VAMP3, TSPAN2, THBS4, LPL, MYO10, BCAT1, TANC2, PALM, TET3, SP3, CLEC3A, ACSM3, POR, SCG3, CLTC, TNNT1, NLGN4X, TFF3,
DLK1, BCAM, SPR, KCNMB2, WDR38, MAGEE1, CSMD1, OTC, EZH2, FLAD1, AXIN2, GSTP1, NUMA1, SLC9A1, EEF1A1P6, SMN2, RNF180, SEMA4A, SENP1, GRINA, CUL5, APBA1, LENG8, BMPR1A, GGT2P,
NXF5, HSD17B4, SERINC5, PPM1F, ABI3BP, TPBG, CPSF4, CIRSR, EHHADH, ZNF24, TAC4, PHIP, PAGE5, PALMD, FAT3, FAT2, MIR9-1HG, NENF, KIF14, KCNK6, DYNLRB1, AGBL4, FAHD1, NR2F1, RXFP4,
PNMA5, LRATD2, MICAL3, NOL8, CARD16, ZACN, SEMA3B, LIPF, MAPK8IP3, COX10, SYT13, TFAP2E, CAPS, CDKL2, SEMA3G, ADAT2, GPR45, KCNH6, KCNV1, SALL3, KCNH4, TBCA, RBM39, SKOR1, GTF3C5,
ABLIM1, ZMYND19, SYNGR3, FANCL, PNMA3, CNNM2, ZNF227, SLC29A4, FAN1, B3GNT1, PRSS50, GML, AMTN, USP46, NRXN2, PJA2, GPR101, SYNGR1, UGT2A1, VRK2, OLFM1, GRID1, TIMM8A, EXOC6B, COL25A1,
IQSEC1, ARL4D, SLC3A1, ANKRD54, HMGN3, FJX1, NT5C2, GNAI3, SP9, CEACAM6, GABARAPL2, BOD1, IQCB1, GPRC5D, GIPC3, ZRANB2, GDF1, RUNDC3A, NRAP, MLNR, NDUFAF2, CFAP47, IGLV2-11, KCNJ16, RBM27,
UHMK1, FBXW11, FBXO44, MOB4, PREPL, WIZ, DEPTOR, LIN7B, COX6B1, NQO2, MIEF1, AGRN, FRMD3, PPP1R7, BLOC1S6, RPGR, ZFP64, HRC, ZIC4, PSMA2, SLC9D1, ADPRHL1, APBB3, CEP290, DEGS1,
GPAA1, RGS17, CDH10, KIN, TRAF2, GABBR2, MOAP1, TAOK2, MEGF11, SEMA5A, GRM6, GPR82, TMOD1, RAF1, KCTD18, YY1AP1, AGXT2, TBC1D22A, MMAA, FAT4, L2HGDH, BTBD10, TBC1D5, LY6G6D, LY6G6F,
TMEM40, NVL, COX6A1, DLX2, GDF10, SLITRK2, PIRT, OLFM2, FKBPL, RPL10A, HAPLN1, OR6Y1, TANC1, LMO1, ERBIN, NTAN1, ARHGEF11, TSHZ1, LMLN, RAB26, DCUN1D2, MSH4, COL27A1, APOBEC3A, DNAJC19,
UNC13C, CSPP1, TSPAN5, DKC1, EFR3A, CIZ1, APBA3, CLK3, RBMS1, TMEFF2, GPS1, GPR176, LRRTM3, RPS4Y1, CCNL1, CPM, MARCKSL1, LARGE2, OPN5, CBLN3, FRAT2, ABHD17A, ABHD17AP1, TMEM161B, VAC14,
CACNG5, RAP1GAP2, CUTA, LRRC4, KCNJ5, PRUNE2, MIA2, APBB2, DPY19L1, TMEM237, ZIC1, TRPM4, SERPINI1, STXBP5, SPA17, YIF1B, MSTO1, PHF21A, MAB21L1, RAN, NKAP, GPRC5C, FSIP1, TRIM32, BPI,
PSMC5, ACAP3, GIPC2, JAML, SLC25A24, TRPM2, GTF2IRD1, FBXO3, CYTH4, ACRV1, GPR12, PHC1, MAP2K5, OR52L1, OR2J3, OR2J4P, CTNNBIP1, PPP1R14C, CCR3, ATRN, NIPSNAP2, TAF15, BORA, CEBPZ, NBEA,
USP9Y, PPCDC, DYRK2, MED27, AICDA, S100A13, NR2F2, PPM1L, LYNX1, CLNK, ABCE1, KAT6B, CLDN11, STEAP3, MPPED1, EVC, RERG, ARL6IP5, MPZL1, WDR81, XPA, AHI1, ZCCHC12, FGA, TRPM1,
SNRPB, DGAT2L6, UMODL1, WASF3, AAK1, CNRIP1, NEU1, RCOR2, HMX2, GNRHR2, SLURP1, SYNC, BHLHE23, EFHD2, ZNF326, TIE1, SGCG, MT1X, BBX, PTPRO, NEIL2, LRRC3B, MCCC1, MT1H, PPP1R10,
SIVA1, SLC7A3, DYNLL2, MALRD1, OR5AN1, DYRK4, AP4M1, PUS10, PEG3, HECTD2, GABPA, GIP, ACER3, GCSAM, CEP120, LYRM4, GNPTG, GPCPD1, NUCB2, INSRR, MPDZ, SNTB2, CMAS, POLI, CDKN3,
OR3A1, RBM45, GGA1, IFNE, PPP1R16B, MT1F, APCS, COBLL1, ELAVL4, ULK1, HFM1, CAPS2, PIP4K2A, PJA1, GDAP1L1, SALL1, MOXD1, ERMARD, OR4N4, PNKP, MYO18B, GPR21, HS6ST1, UCHL5, APOBEC3B,
SLC30A2, NT5C, KRT79, NDC80, SBK1, PPP2R2C, GPR50, PPP1R14B, CAPN14, SLC2A3, CDC37L1, HMSD, PAQR9, RNF123, OPTC, SCRG1, ANO3, SDK2, BLNK, LRRC37A3, LRRC37A, CPA1, NTHL1, UBR7, THUMPD1,
PRND, SPEN, ST8SIA3, LRRTM4, STAM2, SCLT1, UQCRFS1, WLS, EIF4G3, SULF2, ERG, TREM2, KCNT2, NKD2, CCDC68, ERAS, UBE3C, CSK, CPLX4, EFNA4, NPFFR2, POU4F3, ABHD11, SYNGR2, YES1,
ZNHIT2, ST8SIA1, CRX, ALDH3A2, MYO3A, PIK3IP1, SHC1, OR2L13, MATN2, REXO2, RABEP1, CCDC86, ATP5MC3, CACNA1E, KCNK5, CARF, CYP26C1, TTYH1, GNAT1, LRPPRC, COL9A1, PMEL, SNX3, SKP1, NRSN2,
EIF2B5, MARK3, DYNLT4, ELP2, GPR75, TRIM26, PBX3, NKD1, TSN, TULP2, FBXO8, ADAM9, MCOLN1, HYCC1, SYPL1, CERT1, METRN, RIC8A, GNGT2, HMGN2, CXXC1, GPR79P, DCBLD2, ITSN2, FICD,
TAS2R5, S100A11, SLC7A4, CTXN1, TMEM216, FLI1, SUCLA2, ADAM21, GCGR, PRMT8, TRHR, UQCRC2, MMP23B, YTHDC1, HPCAL4, PAQR6, NPR3, CHST10, FRAT1, HGS, SEMA6B, URI1, RASA1, NIPSNAP1, RGPD3,
HLF, TBCE, AK2, SRA1, RNF146, CABP2, CELF1, TIMM13, INSM1, DEK, RFX5, RAB15, BAZ2A, AOPEP, HTRA3, GMDS, NEUROG3, WDR18, ENSA, PLXNC1, PXDN, A2M, MRGPRE, GABRG1, SLC8B1,
TAS2R13, CYP2C19, CHRDL1, LCA5, ARHGAP44, OGA, TREX1, HINT1, AKR7A3, KCNK3, TBX21, RIT2, RBM3, IGLV3-10, SRSF10, DERL3, CPZ, BAIAP3, AASDHPPT, CDR2, IGHV3-30, BCLAF1, PHYHIP, WDR1, INPP5F,
PGC, KCNH1, C1S, MAD2L2, ATP8A1, LHX3, TLE6, ASPSCR1, CTDSP2, TMEM176B, GBP3, SNRNP70, IL1R2, SATB1, ATP5F1A, EML5, RBMS2, S100A9, ACVR2A, RGS9BP, GTF3C1, KIRREL1, GPRC5B, GPR78, SNTG2,
NDP, ARFRP1, MPHOSPH8, CERKL, BAG5, IGF2BP1, MED14, SCIN, SLK, RPS27L, NOL12, VSX1, B3GLCT, RPE65, WNT4, GHRHR, SYT9, PHF10, PAQR5, ZFPM1, SLC6A16, GJB5, CDC42BPB, TNIK, UTY,
CAMTA1, RPGRIP1L, SRSF5, SLC30A6, HEPH, GABARAPL1, GCOM1, HSBP1, DYSF, FLCN, ADARB2, UQCRH, EPHB6, FXYD7, PDE6B, FAM162A, MPZ, SDK1, SEMA5B, ID4, SH3KBP1, APOL2, HAPLN4, KIF13A, PIK3C2G,
COL14A1, SMPD3, VPS26C, GPR139, ZBTB35, AKAP11, DORIP1, ICMT, NLRP5, LTBP4, PRKACA, DOCK4, CPNE1, ADAM2, SARM1, ACCS, EPHA10, SLC39A6, SEMA4G, ZDHHC9, IER5, TTC9B, DYNC1I2, ZC3H12D, RSRC1,
HERC5, SCG5, SPMIP8, MT1G, PADI6, MAPK13, FADS2, MELTF, TFEB, SLC30A8, FBLIM1, KATNA1, MYT1L, MTCH1, SGK3, DRAM1, GPRIN3, KRT31, RAPGEF6, PTPRT, MLXIPL, ARHGAP4, TLE4, ATP5F1D, KAT2B,
USP39, FUT9, N4BP3, LRP12, SIGLEC11, ADAM12, SLC9A9, CLK1, KLF6, ATAD1, PTPRS, OFD1, RTN2, NEIL1, IGSF9B, P3H4, MATN4, SEPTIN8, SIX2, TMEM144, ETV7, CTTNBP2, SLC35B4, GDF7, SELENOH,
PRKRA, GCKR, EGLN1, ARHGAP5, MAP9, RNF17, HYI, MMP8, TPGS2, FBF1, GREB1L, DOK3, ABCD1, AARS1, PCSK6, ABI3, TOLLIP, CYREN, C11orf40, RNASE13, HYAL2, ANKS1B, SPRY4, OIT3, LOC102724852,
CNTNAP4, CYP4X1, GCN1, CLMN, RPS27, ZIC3, PPCS, PRPS1, EIF4A3, PLB1, IPO8, MYO18A, MFSD8, GABRR3, TRAK1, CNKSR2, FAM120A, TUBA4A, GNG7, CPD, MMP16, MREG, UQCRQ, AGAP1, ATP8A2,
SEMA3D, COL19A1, PRDM12, SNX10, RNASE2, COL11A1, NXF2B, NXF2, CDC25A, OR4M1, USP19, POLR2B, NFE2L3, RAP1GDS1, FEM1C, RBP1, ABHD12, MANEAL, PPL, CMPK1, NIPA1, WNT8A, LONP1, RPL26, NIPA2,
ZNF746, CDH23, PLEKHB1, FAF1, ADIG, PKD1L2, USP9X, RETREG3, HCFC2, BCR, ATRX, GABRR1, RPP25, GCNT4, MAGOH, HLA-DMA, APEX1, ARHGAP6, PTX4, DNAH14, DNAH12, TEX2, KLHL17, FAU, PRLHR,
KIF7, SGSH, GRHL1, NIN, HHIP, MRPS16, LINC02694, DCHS1, CDCA7L, EWSR1, AK3, RDH12, UBA6, INTS11, PKP4, ASXL2, COTL1, ANG, TGM6, PCDHGA10, SVOP, ZNF672, ABCG1, TPR, MAGOHB,
FLVCR2, SDCCAG8, TAS2R50, SESTD1, GBX1, STT3A, ACSL1, HM13, EML1, PITX2, PSMC1, SYT5, DRC8, DNAL4, ANGPTL6, RNF112, GC, ORC4, SLC25A20, SCYL1, OXA1L, FOXK2, RRS1, FSD1, MORC1,
PLEKHG3, ZNF292, GDF2, PIK3R3, GNAT2, GNB1L, NME6, UBE2D2, CPEB2, ULK4, QRFP, CREB5, NDUFB1, ASB16, RAB18, SULT1A3, CDC42EP4, HELT, GNE, HSPA6, VANGL1, APOBEC3C, RER1, NPHP3, CACNG7,
MANEA, NXPH4, EMP3, MBNL1, UBE2D3, ZMYND10, DNAJC15, S100A5, SLC39A3, PPT2, SUGT1, CNST, SECISBP2, SRPK2, GNB4, IFNL3, SNRNP40, LHFPL3, NDUFA10, CHRM5, CYP3A4, EXOC8, MBD4, ESCO1, UTP3,
SGMS1, UBE2M, CDC42EP3, CPNE5, QRFPR, CARNS1, ADPRH, RTL9, SPINK1, CDK17, GGA3, AARS2, COQ2, MS4A6E, BEND6, TSC22D3, GRB10, DACT1, DLK2, LPO, C12orf57, TTK, CLDND1, GPR19, PRKCZ,
ACVR1, AKAP6, TULP1, FRMD6, EFEMP1, PHPT1, PRORP, ATF6B, HDX, BLMH, KRT19, CLIP2, LRRC4C, SRMS, HES2, DIPK2A, AIPL1, VIL1, FANCD2, PES1, OTOF, TMEM259, RAB3GAP2, ALDH16A1, MYBPC3,
ARHGEF7, GUCY1A1, AP4E1, SETDB1, SETBP1, ATP2A2, CAPZA2, BTRC, PTDSS1, TULP3, RAI1, PTPRR, TAS1R3, IGKV3-20, STRIP2, HERC3, BIN2, UBE2L3, UROD, OSCAR, TRAPPC9, SPHK1, BMAL1, NALF2, FLRT2,
FGF16, WTIP, DNAJB2, RGS5, PTPRN2, OTOA, PPM1B, GMIP, DAPK3, VPS18, PHF12, ATP1A1, SLC43A2, MT1E, ZNF462, TOM1, TENM1, FKBP7, SOX13, ACSM2A, FKBP9, OXGR1, PHC2, EPHA8, TAS2R10,
PITPNM1, XYLB, CRIM1, IGSF8, TAF2, KCNH7, NUFIP1, DERL1, SMARCC1, RBM4, LTA4H, SLCO2A1, TFDP1, SELENBP1, PROC, FKBP6, ATP7B, MAPKAPK3, STEAP2, CARS2, TPPP, SETD2, NARS1, REM1, CST6,
LILRA3, MARCO, CTNNA3, NDUFA9, LSM4, DOK5, CASP5, SRP54, KRAS, SNX14, DUOXA1, TNPO1, FKBP3, TOMM20, ACSL3, IL13RA1, FLNC, STC2, AP4S1, B3GNT3, DCPS, RIC3, UBD, PEX5L, RAB27A,
STX4, CLPB, BRS3, HOPX, ELP3, GBA2, NMU, CAGE1, POLE3, SELENOT, TARBP2, HSPB2, SCNN1A, SLC30A5, RAD18, CCDC85C, CYP2U1, HOXD8, ST8SIA6, DHTKD1, FBXL17, PTGES2, USP6, KIR3DL3, MSX2,
DCXR, CUL1, SLC25A40, RPL26L1, ZDHHC14, LAMB1, CDHR1, OSM, FOXRED2, RFC1, MTA3, LGALS12, CADPS, FRY, OR51E1, PARP14, ARFIP2, LSM10, ERP29, CAPN1, FABP9, TBC1D10A, IGFBP4, PRDM6, P3H1,
PDIA6, RBM15, WNK2, PRICKLE1, GPD2, PPP1R2, CYP4F22, MYH7, LILRB2, GET1, DARS2, HOXC6, PLD4, CCN1, RXRG, SNX17, TNPO2, RBBP4, MAPKBP1, MAFB, PSTPIP1, CEMIP2, PUM2, TACSTD2, MT4,
ELMOD2, PPP2R5D, FBXL2, CTH, NDUFV3, EDN2, GRIK5, EBF3, GABRG3, RAB2A, RXFP1, ZCWPW1, PAX7, SRRM4, IGSF9, RALB, PLA2G12A, BCAS1, TMCO1, CNTN5, MAP6D1, TMCC1, MUSK, SLITRK3, ARFGAP1,
F8A1, F8A2, FGD4, IFT57, SH3GL1, ZC4H2, CES2, TAGAP, NHP2, ZNF224, SMARCAD1, RIMS3, CNGA1, PLLP, NCOR2, PIK3CG, SLC2A12, NFKB1, RLN1, C1QA, GLI4, FOXA1, IDI1, GFM2, FRS3,
NAP1L5, MSTN, IGFBP1, HNRNPUL1, HOXC4, PRKCD, SIX5, HRG, LTBP3, BTG2, STAB2, RPP21, RAB33A, SMYD3, LRBA, ATP10A, UCHL3, NPVF, GYPC, IRS4, ARHGEF25, BMP5, A1BG, ERCC3, FBXO45,
ABCC5, TAF12, ATP5F1C, CYP27A1, ACVR1C, SLC17A9, PDP1, PNISR, LTBP2, HSPB6, PTCH2, NELFE, WWOX, GNA14, LTBP1, MIR133B, PTPRK, CYP1A1, ROS1, DDX54, HYLS1, ADH7, C3AR1, CAMSAP1, ACTL6A,
RNASET2, HNRNPC, DTX1, RAPGEF3, TTC8, UBE2F, RXRB, LRP10, POMT2, SCARB1, CALCOCO1, RAMP1, FKBP10, LMBRD1, CYTH2, GLP2R, MKLN1, EPHX1, ENOX1, WASHC5, SHOX2, CMC2, UBE2I, SLC7A5, BNIPL,
CHN2, ZNF77, SLC13A5, NOTO, SIX6, RFPL1, NCOA2, HCCAT5, ASIP, SLC25A11, RCAN2, GOLPH3, TRIP10, UBA2, UBXN11, KPNA4, IGF2R, SNX12, PPM1A, ECM1, UBL3, NELFB, PLAUR, C3, DISP1,
SGMS2, KCNK1, FAM20C, KIFC3, PPP1R3A, BICD1, BYSL, RPN1, MAGI3, FUT7, SERPINF1, MRPL19, LECT2, MYT1, SPATA13, DCD, CHRNE, HACE1, C1QL4, PLCL1, NBN, BNIP1, ATP12A, NID2, PAPOLB,
ATP4A, OTOR, H6PD, FBXL15, ZNF423, TP53BP2, FEN1, SPAM1, HIF3A, POLE, SH3BP5, CELF3, NCR3, TNFRSF4, POMT1, DLX4, XRN2, AP1AR, REEP1, SLC30A7, SAE1, POLM, UTS2R, TAF4, SLN,
BOK, FZD8, MGAT5B, CDH16, GNB3, FGF12, GPSM2, AMH, KAAG1, SCN4B, CDC42BPG, C1QBP, TAX1BP3, MOCS1, LIN7C, RARRES2, NDUFA12, CLEC4A, SHROOM3, MMP17, WNK1, HDGFL3, ATP5MC1, MPG, FTMT,
LMBR1, ARNT, RUBCN, WDR36, SH3RF2, NAGA, HIC2, RAPGEF1, HOXD1, MT1B, USF2, MAP4K2, TLR7, MYO1D, PAX9, ABCC6, RPL30, ONECUT2, C1QL3, RDH5, CYBA, MSMO1, VRK3, PRDM10, PLTP,
ANAPC7, GPR173, LRP3, ZNF135, SHOC2, TNFRSF14, MEGF10, PYCR1, SLC1A4, PAWR, RAB29, CROT, DUSP3, CD3D, ZFPM2, CYB5R1, CNIH1, CABLES1, SLC39A4, RPS9, DDHD1, TBC1D24, MORF4, WNT9B, PACRG,
SEC24C, TIMELESS, RHBDL1, MARCHF6, PHF20, CCNI, SBNO2, CFDP1, LIM2, ASTN2, TAOK1, CSNK1G1, IFNGR1, H1-4, LCOR, ARF4, SULF1, LSM5, FZD2, FBL, KIF21A, RBBP9, C2CD4A, TPST1, PLSCR4,
STRC, STRCP1, RPL4, PAQR8, MINK1, NHEJ1, PDE11A, PNP, TRAP1, FGG, C8A, NDUFS3, NAPG, MPL, NHLH1, HOOK3, PCDH15, DGAT1, FKRP, UBE2D1, NOP56, SON, RIN2, B3GALNT1, EIF2AK2,
SLC67A1, POU6F2, MNT, SMOX, SPAG1, RBBP6, ZFP62, UBE2G1, TENT4A, TIA1, AMIGO2, PMF1, CRB1, RESP18, CDSN, CROCC, NUBPL, SLC2A2, TRIM5, CHI3L1, RGS20, ANK2, SMTNL1, DDB1, KLF11,
LEMD3, NSUN2, SELPLG, DGAT2, SCGB2A1, RARS2, LOXL1, GCC1, CRIPT, DNAAF11, FOXK1, GCFC2, TMEM51, SHOX, CAVIN1, NEK4, MATN3, SEPTIN14, GNPAT, KCNA3, PROCR, RPS17, NR2C1, MIP, FYB1,
UQCRB, RUVBL1, CDKL3, GPR62, LCAT, LSM1, UBA3, DOHH, GPR27, GZMK, ERCC6L, DHH, SALL2, MAP4K1, PIK3C3, NRIP1, DCP1B, ARHGEF16, SIRPB1, DOK1, ARFGAP3, CILK1, BARHL1, DOK6, RAB28,
FZD6, CCT6A, NSDHL, FXYD2, CDH12, RFX3, PDIA4, CYB561, KCND2, ATP6V0E1, HHAT, CCNA1, FZD4, MRC1, VGLL2, HPSE2, SERPINA3, RFX4, WRN, ACR, MMACHC, RNMT, CSDC2, FBLL1, GOLM1,
SHMT2, ICA1, NUDT4, GPRC5A, GOPC, BMP2K, DSTN, KMT2E, KCNIP3, B4GALT6, TRIO, MIB2, OPCML, GATC, LAX1, TNFAIP2, AFF2, DMRT3, SNX5, LINS1, FH, CNDP2, POLA1, USP5, PLA2G3,
CEP152, FUBP1, PRAC1, MSH3, KLHL20, ADSL, DMRT2, ASL, CKAP5, CBX1, NAB2, UFD1, HMMR, ANP32A, ACSL6, INPP5B, CD6, GPR35, CST4, FOXC1, NKX6-2, SMARCAL1, ARID4A, CASQ1, KRTAP1-3,
PRPH2, FOXJ2, PRCD, DPY30, ABL2, ATOH1, CIITA, TNNT2, MPV17, CASQ2, SH2B1, CXCR3, LPAR2, GLRX2, STMN4, H3C13, H3C14, H3C15, PDCD10, KRTAP1-1, SLC6A8, ARHGEF10, CYP4V2, SEMA6D, RHBDL3,
TRDMT1, LACTB, TRO, TAAR8, EBP, ARIH2, KLK9, STX2, SETX, PHB2, NDRG1, ETV5, KMT2A, OR1E1, P4HTM, AURKA, RPLP1, LGALS13, EIF3H, EIF2B1, SLC18A1, CHRNG, HSD17B1, EXOSC8, PLCB2,
AKAP10, HOXD10, ALYREF, CEBPD, POTEI, ATP1A4, KCNK18, MAGEC1, UVRAG, CNTLN, UBE2V2, KCNQ4, TMEM67, TBX3, UBA1, PMP2, RBP2, SHKBP1, RBM4B, GABRB1, USO1, RNF7, CD151, SMC3, RNASE3,
TFG, ACT, SCAMP3, PLXNB3, GDF15, CCT5, FCMR, ASH1L, CTF1, SH2D5, OXSR1, DNAJC14, INPP5A, RGS18, SMARCA4, TMSB10, PSME3, FHIT, CTRC, SMARCA2, VAV3, CAV3, POTEF, SCN7A, RERE,
IRX2, GOT1L1, VAX2, TPM2, CDC50A, TAS1R1, CCM2, ENO3, SMR3A, HCAR2, PSMD7, MKS1, ARG1, POU2F2, DMAP1, ARPC3, TRAF3, KRT18, EIF4B, PLCH2, MCF2L, RHOU, VDAC3, ESCO2, ETHE1,
ATP2C2, PAQR7, LANCL1, IL31, SH2B2, TLX3, MIER1, LMNB2, SEPTIN4, INPPL1, TCERG1, EPRS1, CRABP2, ANO7L1, CDK13, FGF3, LSR, RAD52, UNC50, OLR1, CACYBP, PTGFRN, NEURL1, DLL3, NLRP1,
STC1, ADAMTS1, PEX5, SH3BGRL, NMD3, TOB1, BPHL, IMPACT, LHX4, PLOD1, RAB3D, RASA3, PSMA3, TRIP12, GDAP1, H1-2, CTNNA1, HS3ST2, TFDP3, GDF6, PSMD13, ILK, HPD, CDS2, PRB3,
DNAJB6, ID1, SLC9A4, CSNK1E, LPAR4, CLCN4, CD27, TMEM132D, KIR2DS4, GNAZ, H2AC20, IFIT2, H2AC18, H2AC19, HPN, BCAS2, ARR3, ZNF266, ZFAND3, TEK, CCN4, LBR, SFRP2, BLOC1S2, DBP,
ANTXR2, EVPL, SLC17A1, TRIM33, MLH3, CSDE1, GABRA6, UTS2, GABRP, AJAP1, HMGN5, CSF1, NUDT6, GIPR, MRPL58, SLC25A23, SSRP1, ANXA1, PBX1, TRIB3, GDPD5, RPAIN, NEBL, JMJD6, DEDD,
SYT12, REPS2, IRF5, AURKC, SF1, SLBP, DLX3, ABCA7, IFI44, CYP26A1, CDC42SE2, THEM5, GPR15, NEK7, SAMSN1, CITED1, FAIM, COL3A1, IRF3, OSTM1, ALDOA, LPIN2, FSHB, TNFRSF25, USH2A,
POU6F1, ETV1, SERPINF2, LETM1, FMN2, FBN2, PLCB4, GJA4, SMARCE1, CYP20A1, UQCR10, RAB43, GLRX5, PTPRA, BBS4, SLC25A1, PTGES3, MX1, RPLP0, SLC35A2, DYM, MIR130B, H1-5, SEC24D, MATK,
IL2RA, MBD2, SH3GLB1, CDK12, ECEL1, LDB3, KIFC2, RRM2, LDHD, WNT10A, NDST1, PPARD, NUCKS1, SOX3, XPC, UFM1, PRAMEF20, HNRNPA1, GSG1L, MTSS1, AQP11, C1R, OAF, ETFDH, ALDH9A1,
C1QC, RAB33B, SLC25A13, DAAM1, PRF1, TRPV5, ETS2, PFKFB1, ST14, SETD7, UQCRC1, ARNT2, HSD17B3, P2RY6, FAM107A, SPART, AHRR, KRT4, NCKAP1, ARPC5, HNRNPDL, SERPINB2, CEL, WDR5, TNFSF13B,
SCP2, GCLM, MVD, HIPK3, PSMA7, HERPUD1, ELOVL4, GM2A, ZNF197, MFRP, SERTAD1, KYAT3, PSMC3, MYBPC1, PGD, TFR2, HUWE1, TGM1, PAICS, ALAS2, TCF7L1, CHRAC1, SLC50A1, NUB1, PIGA,
DLG5, OLIG3, EHMT2, OR10T2, DNASE1L3, SCN4A, MSLN, CITED2, RNF5, S100A10, COL6A2, COL7A1, SNTG1, ADAT1, CRLF1, CHORDC1, MAP3K15, LIMK2, PDE4DIP, MIR185, FNDC5, TFAP2C, TBCB, SPTBN1, ADAM28,
KCNMB4, XDH, B4GALT5, CDIPT, GALNS, DKK2, SOX17, DDIT4, IL13, PIR, OMD, ABHD16A, BEND3, MYOG, RBSN, CETN1, ZFYVE27, CCL1, RAB12, CORO1B, UACA, TMEM59, TKFC, F13B, NUDT15,
RNF41, EXOC7, TRDN, ACTG2, SPRED1, ARSL, HES3, NFKBIB, SC5D, OMA1, ACOT7, NAMPT, NFKBIE, RUFY3, CRIPTO, ATIC, IGSF11, ABR, HSD17B7, FGF19, ONECUT1, DCLK3, EPYC, BNIP3L, HDAC11,
CAPN3, ACAD8, EPHA2, IL17C, MTNR1B, ADGRB3, BARX2, MUC15, LAT, LAG3, GPR151, MT1M, HBS1L, PBK, ALDH18A1, CAMSAP2, ATF5, ADH1A, MLLT1, PCBP4, PGM1, ZSWIM2, GPRC6A, TRPM8, ANKRD6,
CCR1, SLC23A1, WDFY1, FGF11, FGFR4, C5AR1, DSG3, FECH, RASGRP3, TCF7, PACSIN3, KIR3DL2, PCDHB16, SLC25A18, SLC4A2, IL6ST, GJA8, SNRPA, STIL, IQGAP1, PATJ, SYNJ2, HMCN1
